# cineole

Organism: Homo sapiens
Source: Probes & Drugs

Targets (6):
- MAPT (microtubule associated protein tau): biochemical pActivity 5.35
- TRPM8 (transient receptor potential cation channel subfamily M member 8): partial agonist
- LMNA (lamin A/C): biochemical pActivity 4.45
- RECQL (RecQ like helicase): biochemical pActivity 4.4
- TSHR (thyroid stimulating hormone receptor): biochemical pActivity 4.8
- UCHL1 (ubiquitin C-terminal hydrolase L1): biochemical pActivity 4.74
